Organism: Homo sapiens
Source: Harmonizome
Gene-phenotype associations extracted from published GWAS by automated text-mining

## Oculocerebrorenal Syndrome
OMIM mapping confirmed by DO. [SN]. (Human Disease Ontology, DOID_1056)
Genes: CLCN5, CLTRN

## Acidosis, Renal Tubular
Genes: ATP6V1B1

## Insulinoma
An adenoma that is a tumor in the pancreas that produces too much insulin. (Human Disease Ontology, DOID_3892)
Genes: HLA-DQA1, HLA-DQB1, HLA-DRB1, MEN1

## Neoplasms, Bone Tissue
Genes: FGF2, FGFR3, GNRH2, IGF1, MDM2, NUDT6

## Xerophthalmia
Genes: HLA-C, KIR2DL4, KIR3DL2, KIR3DL3, KIR3DP1

## Lecithin Acyltransferase Deficiency
OMIM mapping confirmed by DO. [SN]. (Human Disease Ontology, DOID_1391)
Genes: LCAT

## Jervell-Lange Nielsen Syndrome
OMIM mapping confirmed by DO. [SN]. (Human Disease Ontology, DOID_2842)
Genes: KCNH2, KCNQ1

## Factor XIII Deficiency
OMIM mapping confirmed by DO. [SN]. (Human Disease Ontology, DOID_2211)
Genes: F13A1, F2, F5, F7

## Respiratory Paralysis
Inability to move the muscles of respiration. (Human Phenotype Ontology, HP_0002203)
Genes: ATP1A3

## Cardiomyopathy, Alcoholic
Genes: ACE

## Burkitt Lymphoma
A mature B-cell neoplasm of B-cells found in the germinal center. (Human Disease Ontology, DOID_8584)
Genes: ERCC2, IL10, IL6, MTHFR, NQO1, XRCC1

## Cutaneous Fistula
Genes: TNF

## Introversion
Genes: BDNF, NOS1

## Simian Acquired Immunodeficiency Syndrome
Genes: APOBEC3H, CUL5, CXCR6, HLA-C

## Hyperglycinemia, Nonketotic
Genes: AMT, GCSH, GLDC

## Articulation Disorders
Genes: BRAF, FOXP2, PTPN11, RAF1, SOS1

## Urinary Bladder, Overactive
Genes: ADRB3

## Leukemia, Megakaryoblastic, Acute
Genes: ABCB1, MPL

## Leukemia, Myelomonocytic, Juvenile
Genes: CBL, KRAS, NRAS, PTPN11, RUNX1

## Lymphangioleiomyomatosis
Genes: CCL2

## Abdomen, Acute
Genes: MEFV

## Ichthyosis, X-Linked
Genes: STS

## Tricuspid Valve Insufficiency
A tricuspid valve disease that is characterized by failure of the heart's tricuspid valve to close properly during systole. As a result, with each heart beat, blood is pumped out from the right side of the heart in the opposite direction to normal. (Human Disease Ontology, DOID_4080)
Genes: ACE, ADORA2B, BMPR2, GALNT13, HBA1, HBB

## Facial Pain
Genes: CACNA1E, ESR1

## Aphakia
absence of the crystalline lens of the eye (Mammalian Phenotype Ontology, MP_0003078)
Genes: FOXE3

## 46, XX Disorders of Sex Development
Genes: LHX1, POLG, TBX6, WNT4, WNT9B

## Acquired Hyperostosis Syndrome
Genes: LPIN2, MDM2, NOD2, PSTPIP2, TP53

## Surgical Wound Infection
Genes: ACE, TNF

## Q-Sort
Genes: HTR2A

## Holoprosencephaly
A congenital nervous system abnormality characterized by failed or incomplete separation of the forebrain early in gestation; it is accompanied by a spectrum of characteristic craniofacial anomalies. (Human Disease Ontology, DOID_4621)
Genes: APOB, APOE, GLI2, SHH, SIX3, TWSG1


Collection: HuGE Navigator Gene-Phenotype Associations
